# sensitized

Organism: Homo sapiens
Source: Harmonizome dataset GeneRIF Biological Term Annotations
Set type: biological term
Association: gene-biological term associations from literature-supported statements describing functions of genes
Measurement: association by literature curation

Genes (110):
STAT3, TP53, ADORA1, TNF, YBX1, HK2, GINS3, CASP3, RUNX1, CBL, GSK3B, NOTCH1, FZD3, MIR21, PLAU, STAT6, FAS, GPR87, GRIN1, BRCA2, ADAM33, FLG, RBL2, CFLAR, FADD,
CAT, AHR, PTK2, E2F4, AKT1, TNFRSF10A, BID, WT1, GNAS, BCL2L2, SIRT1, TNFRSF10D, CDKN2A, ERBB2, GCG, ALDH2, MFSD12, CD40LG, SMAD5, PARP1, PRKCA, BNIP3, DIABLO, CIP2A, INPP4B,
SSTR2, CDK5R1, ISG15, TXNIP, HTT, ATR, RACK1, BAG1, PRKCI, BIRC7, PEA15, MMP9, IL17RB, BAX, OGG1, IFNG, TNFRSF10B, BCL2L11, MEN1, TNFSF10, MAPK14, CD6, BRCA1, PYCARD, BCL2,
CASQ2, HSPA8, PDZD2, MCL1, C4B, IL25, HLA-DQB1, ETV6, SLC25A5, HSPB1, MAP2K7, CNOT3, ADRB2, NFKBIA, TUBB3, HLA-DRB1, SRC, TP63, TRRAP, FAN1, ABI1, IL4, IKBKB, GNA12, MIR195,
NFE2L2, CASP8, RELA, PTPMT1, IL2, HLA-A, FOXM1, ALCAM, SMURF2, CCND1
